Gene list: PMC4484411 F1
Species: Homo sapiens
Database: Enrichr library PFOCR Pathways 2023
Study: PMC4484411
Set type: genes read from a pathway figure of a published paper
Resource: https://pfocr.wikipathways.org/

Genes (13):
CDK4, CDK6, CDKN2A, CDKN2B, CDKN2C, EGF, MTOR, NF2, PLCG1, PTEN, RB1, STAT3, TP53
